Organism: Macaca mulatta
Source: Gene Ontology annotations
Aspect: molecular function
Evidence codes: IBA biological aspect of ancestor; IEA electronic annotation

Genes annotated directly (2):
- DARS1 (aspartyl-tRNA synthetase 1): enables, IEA; IBA
- DARS2 (aspartyl-tRNA synthetase 2, mitochondrial): enables, IBA; IEA

GO term: aspartate-tRNA ligase activity
Catalysis of the reaction: ATP + L-aspartate + tRNA(Asp) = AMP + diphosphate + L-aspartyl-tRNA(Asp).
Identifier: GO:0004815
Synonyms: aspartyl-tRNA synthetase activity
Parent terms: is a aminoacyl-tRNA ligase activity
